Set: Dioxin Induced Chloracne (Hypothesis)
Species: Homo sapiens
Database: Enrichr library Elsevier Pathway Collection
Set type: genes taking part in a curated pathway
Resource: http://www.transgene.ru/disease-pathways/

Genes (12):
TGFA, FLG, NFE2L2, IL1B, IVL, EPGN, ARNT, KRT17, EGF, SLPI, SPRR2D, AHR
